PMC3669416-pone.0064838.s001.xls-mHTT-HOXD8 HOXD8
Homo sapiens, Enrichr library Rummagene transcription factors

Study: PMC3669416
Set type: gene sets mined from supplementary tables of open-access papers
Resource: https://rummagene.com/

Genes (570):
CHAF1A, BECN1, KPNB1, ADD1, SH3GL3, ACTC1, CASP8, STUB1, UHRF2, DNMT1, ZNF24, PCK1, HMGA1, SUB1, PPP1CA, COPB2, COPS2, RAP1A, UBC, MTA2, TBL1X, KLHL42, RUNX1, PIAS1, SMARCA5,
DHX9, CCT5, PPP2R2A, PSMA3, HSPA4, ATM, PDX1, HDAC2, MGMT, IRF9, MAP1LC3B, WRN, PKM, NKX3-1, HLA-DRB3, NONO, RPA2, TNFAIP3, HDAC3, MED1, CUX1, SMC3, UBE2L5, SH3KBP1, TAF1A,
ETS1, RAF1, CDKN1A, CRMP1, CHD1L, TBP, EIF2AK2, CUL1, IKBKG, USP20, DNAJA1, PFDN1, USF2, UFD1, UBQLN1, CHUK, PSMD10, SRC, NCF4, EZH2, MYB, ELL3, MCM2, IRF2, TNFRSF10A,
UBE2I, GPR37, TOP1, THAP12, PCNA, UBE2L3, SFPQ, ASAP1, XRCC6, AKAP8L, CASP3, CASP14, TAF5, RBBP4, H3-5, TAF10, GADD45A, ERCC3, DEAF1, PDK1, VHL, CDC20, GAPDH, ATF6, PIAS3,
RLIM, SETDB1, TLE1, RUNX1T1, USO1, CBX5, SUMO1, BABAM2, NFKB2, POT1, MYBL2, SERPINH1, ATG7, PACSIN3, LRPPRC, PIAS4, KPNA4, HSPA8, PRKN, PACSIN2, IKBKB, TTI1, RPP14, TADA2A, SF3B1,
IMMT, IFRD1, MAML1, TRIM63, NEB, CCNE1, SYVN1, MYL9, PIN1, ASF1A, GTF2B, PA2G4, SMARCAD1, SYNJ1, ANAPC2, PSMD4, VIM, FAS, COPS5, WDR5, SP1, BTRC, TNFRSF10C, CBL, RNF43,
POLR2A, EIF3C, OTUB1, NCOA3, PAPOLG, YWHAQ, RNF185, KAT5, ARHGDIA, MEN1, PML, REL, SIN3A, PBX1, CHD3, VDR, OPTN, MLLT1, RPS8, POU2F1, YWHAZ, NR1H3, KAT7, NR2E3, GTF2F1,
CSNK2A1, ORC3, TERT, TNFRSF10B, TAF2, HMOX2, THRA, COX17, SNW1, BIRC8, MYCN, YY1, PIK3R4, PSMD11, USP2, BRCA1, CDK9, MTOR, MAPK14, CSNK2A3, PRKCA, NOP53, MKX, SMC1A, LRPAP1,
NUCLEOLIN, L3MBTL1, GTF3C5, GAS7, MAP1LC3A, PIDD1, ARRB2, AURKA, NPM1, TRRAP, CASP9, TSG101, NCOA6, TRIM28, RBBP7, SIN3B, ESRRA, MAP3K5, CSNK2B, NEUROG1, PSME3, NFYA, KAT2B, CRX, EP300,
UBR5, NUP98, UBE2N, CDC16, NR3C1, RAC1, DNAJB6, SKI, NCOR1, TAF13, CREBBP, HDAC4, SMARCC1, SMARCA4, PLCG1, CDC73, MAPK8, HDAC1, LRIF1, TBK1, ATF2, PMVK, AURKB, PARP1, GTF3C4,
NDUFB9, NKRF, RCC1, EGFR, TRIM24, TAF1, DNAJC13, ZHX1, RHOA, HDGF, STAT3, FOXO3, PSMD2, NDRG1, TAF1B, TNFRSF1A, CREB1, HDAC5, EEF1A1, FBXW7, NEDD8, SPIB, SIRT1, BLM, NBN,
NR0B2, AXIN1, CDKN2A, YWHAE, H2AX, ANXA7, LMO4, DDX5, DNMT3B, HSPA5, TRIP4, E2F1, SMARCA2, KPNA2, UBE2L6, MBD3, MAPK1, RRAS2, GTF2H4, RBM39, BARD1, MORF4L1, XRCC5, HSP90AA4P, SAP25,
RRN3, SKIL, JUN, H3-3A, TOE1, DPF2, CPSF6, HMGB1, ESR2, CDK4, BCL2L1, PTK2, NCOA1, QRICH2, SH3GL2, KAT8, HAP1, RRP8, CDK7, HIF1A, ARHGAP17, MAGED1, G3BP2, HLA-DRB1, TOPORS,
TSC1, DHX58, COXFA4L2, PELP1, ATR, RUNX2, DEDD2, RPL5, TOMM20, CDKN2C, RIPK1, CTDP1, CEBPZ, TEP1, HSF1, GABARAPL1, CTTN, DZIP3, GSPT1, MLLT3, TAF8, ARHGEF6, FKBP4, HIPK3, CCNA2,
STAT6, GSK3B, KHDRBS1, PRKCZ, SNCA, BACH1, DNM2, CDK8, EEF1A1P5, FEZ1, GRB2, SMN2, SMARCB1, TRAF2, ARAP1, SREBF2, MTA1, RARA, CFLAR, CEBPB, ATG14, WDR48, RUVBL2, ZEB1, NKX2-2,
CSTF2T, CASP2, RELA, FUS, UNC119, PPARGC1A, MECP2, LAMTOR5, USF1, SRF, SYN1, NFYC, TAF7, CALCOCO1, CABLES2, TAF11, E2F3, CASP1, EPS15, ITCH, TBL1Y, HBP1, TELO2, SAP30, NCOR2,
SAP130, XIAP, BRCC3, SP4, SMURF1, IQGAP1, BANF1, AHR, KAT2A, THRB, VAV1, PRKCI, RICTOR, TRAF6, SMAD4, STAT1, FKBP1C, TGIF1, ACACA, TRAF1, E2F4, BIRC2, UBE2NL, PACSIN1, NUB1,
H2AC20, CDK2, TGM2, BRCA2, TP73, SMARCC2, ARNT, HLA-DRB4, TAF6, ANTKMT, DPPA4, ATP5MF, NFKB1, PSMC2, CDC27, XPC, APP, USP25, CCNA1, RPS10, RGS20, SMAD3, HSPB1, TAF1L, TP53,
PLAT, FOS, EIF6, NPAT, USP22, TBX21, DNM1L, ARRB1, RASA1, BIN1, SUV39H1, SAT1, CIC, RAD23A, NFYB, MDM4, ARID2, NPAS2, MAPT, MEF2D, GABARAPL3, HDAC7, HSPD1, CDK1, HSP90AA1,
UCHL5, COP1, NGFR, HSPA9, PTPRO, SFN, SMN1, MED21, NUDT21, SMAD2, BAG1, CTNNB1, SMARCE1, WWOX, TAF1D, RB1, SUPT3H, PDLIM7, GTF2E1, MAP3K14, AR, LYAR, HGS, AKT1, SEPTIN5,
H1-2, CHEK2, HNF4A, CHD4, PGR, SND1, PQBP1, HLA-DRB5, RAD51, SKP2, MATR3, GIT1, EEF1G, TAF9, BAIAP2L1, KDM1A, GTPBP4, MYOG, GADD45G, COIL, TERF2, PRKDC, TBPL1, MDM2, E4F1,
CASP8AP2, TERF1, SPI1, SUMO2, NTRK1, CALM1, NR2E1, AIRE, DAXX, MDC1, MAP1LC3B2, TUBA1A, HIC1, PSMC3, EZR, CCND1, FASLG, PAX3, MEF2C, EIF3CL, KMT2A, FADD, GRIN2B, NR1H4, ING5,
ATXN7, FKBP1A, PIAS2, USP42, KDM5A, SRRM2, GTF2A1, UIMC1, RRN3P2, DCTN1, EID1, ESR1, TAF12, TNFRSF10D, RNF20, BCL6, HOXD4, ZBTB16, TOLLIP, SIRT3
